Organism: Homo sapiens
Source: Harmonizome dataset HMDB Metabolites of Enzymes
Set type: metabolite
Association: protein-metabolite associations by manual literature curation
Measurement: association by literature curation

Genes (6):
CYP2B6 CYP2C19 CYP2C9 CYP2D6 HTR1A SLC6A4

Set: Sertraline
A member of the class of tetralins that is tetralin which is substituted at positions 1 and 4 by a methylamino and a 3,4-dichlorophenyl group, respectively (the S,S diastereoisomer). A selective serotonin-reuptake inhibitor (SSRI), it is administered orally as the hydrochloride salt as an antidepressant for the treatment of depression, obsessive-compulsive disorder, panic disorder and post-traumatic stress disorder. (Chemical Entities of Biological Interest Ontology, CHEBI_9123)
Link: http://www.hmdb.ca/metabolites/HMDB05010
